Organism: Drosophila melanogaster
Source: Gene Ontology annotations
Aspect: biological process
Evidence codes: IMP mutant phenotype

Genes annotated directly (3):
- Fmr1 (Fragile X messenger ribonucleoprotein 1): involved in, IMP PMID:22087250
- ben (bendless): involved in, IMP PMID:8454205
- muc (midline uncoordinated): involved in, IMP PMID:8454205

GO term: grooming behavior
The specific behavior of an organism relating to grooming, cleaning and brushing to remove dirt and parasites.
Identifier: GO:0007625
Synonyms: grooming behaviour
Parent terms: is a behavior
